Organism: Mus musculus
Source: Gene Ontology annotations
Aspect: molecular function
Evidence codes: IEA electronic annotation; ISO sequence orthology

Genes annotated directly (2):
- Cyp24a1 (cytochrome P450, family 24, subfamily a, polypeptide 1): enables, IEA; ISO
- Cyp3a13 (cytochrome P450, family 3, subfamily a, polypeptide 13): enables, ISO

GO term: 1-alpha,25-dihydroxyvitamin D3 23-hydroxylase activity
Catatlysis of the reaction: calcitriol + 2 H+ + O2 + 2 reduced [adrenodoxin] = 1alpha,23S,25-trihydroxycholecalciferol + H2O + 2 oxidized [adrenodoxin].
Identifier: GO:0062181
Parent terms: is a vitamin D 23-hydroxylase activity
